Gene list: Memory dysfunction
Species: Homo sapiens
Database: Enrichr library DisGeNET
Set type: genes associated with a disease
Resource: https://www.disgenet.org

Genes (16):
- GABBR1 (gamma-aminobutyric acid type B receptor subunit 1)
- PLTP (phospholipid transfer protein)
- PRKAA1 (protein kinase AMP-activated catalytic subunit alpha 1)
- COMT (catechol-O-methyltransferase)
- BDNF (brain derived neurotrophic factor)
- EIF2AK3 (eukaryotic translation initiation factor 2 alpha kinase 3)
- PSEN2 (presenilin 2)
- APBA1 (amyloid beta precursor protein binding family A member 1)
- APP (amyloid beta precursor protein)
- PRKAB1 (protein kinase AMP-activated non-catalytic subunit beta 1)
- GRP (gastrin releasing peptide)
- PRKAA2 (protein kinase AMP-activated catalytic subunit alpha 2)
- ACE (angiotensin I converting enzyme)
- TNF (tumor necrosis factor)
- APOE (apolipoprotein E)
- EIF2AK4 (eukaryotic translation initiation factor 2 alpha kinase 4)
